# classic citrullinemia

Organism: Saccharomyces cerevisiae S288C
Source: Alliance of Genome Resources disease annotations
Evidence codes: IEA electronic annotation

A citrullinemia that has material basis in homozygous or compound heterozygous mutation in the ASS1 gene, which encodes argininosuccinate synthetase, on chromosome 9q34.

Associated genes (1):
- ARG1 (argininosuccinate synthase): implicated via orthology, IEA based on ASS1 (Hsa)

Identifier: DOID:0070340
Synonyms: argininosuccinate synthase deficiency disease; argininosuccinate synthetase deficiencies; Argininosuccinate Synthetase Deficiency; ASS1-RELATED DISORDER; ASS deficiencies; ASS Deficiency
Parent terms: is a citrullinemia
